Compound: A-443654
Species: Homo sapiens
Database: DSigDB
Evidence: ChEMBL activity

Targets (3):
- AKT1 (AKT serine/threonine kinase 1)
- NFE2L2 (NFE2 like bZIP transcription factor 2): Potency 5173.5 nM
- KDM4A (lysine demethylase 4A): Potency 35481.3 nM
